Tfeb (transcription factor EB)
Mus musculus, RegNetwork

Targets (5):
Vegfa Pou5f1 Smad7 Cdh1 Pias1
